# Li-Takada-Miyake syndrome

Organism: Danio rerio
Source: Alliance of Genome Resources disease annotations
Evidence codes: IEA electronic annotation

An autosomal recessive intellectual developmental disorder characterized by prenatal-onset growth impairment, developmental delay, mild intellectual disability, speech impairment, progressive and disproportionate microcephaly or small head, facial asymmetry, congenital heart anomaly, and brain structure abnormalities that has material basis in homozygous mutation in the GON4L gene on chromosome 1q22.

Associated genes (2):
- gon4la (gon-4 like a): implicated via orthology, IEA based on GON4L (Hsa)
- gon4lb (gon-4 like b): implicated via orthology, IEA based on GON4L (Hsa)

Identifier: DOID:0070801
Synonyms: GON4L-related disorder; LTMS
Parent terms: is a autosomal recessive intellectual developmental disorder; is a microcephaly; is a congenital heart disease; is a language disorder
